acetolactate synthase complex
Pseudomonas aeruginosa PAO1, Gene Ontology annotations

A dimeric (a large and a small chain) or tetrameric (two large and two small chains) enzyme complex. Catalyzes the formation of acetolactate from pyruvate.

Identifier: GO:0005948
Synonyms: acetohydroxyacid synthase complex
Parent terms: is a transferase complex; part of cytoplasm
Aspect: cellular component
Evidence codes: IBA biological aspect of ancestor

Genes annotated directly: part of, IBA (7):
aruI, gcl, ilvI, PA1417, PA2035, PA3506, PA4180
